LINC00908 (Homo sapiens): relations recorded in curated interaction databases

LINC00908 interacts with PSMA3 (BioGRID) [PMID 25416956]; RBPMS (BioGRID) [PMID 25416956].